ZNF354A (zinc finger protein 354A)
Homo sapiens, ChEA3, GTEx co-expression library

Content: the 300 genes whose expression follows the factor's most closely across GTEx samples

Co-expressed genes (300):
VIM-AS1, RGS18, CYB5R4, TLR8, KCNH7, P2RY13, GCA, ZNF230, CARD8-AS1, C3orf62, UBXN2B, CLEC4E, UBR5-DT, IL18RAP, TAS2R40, ZNF319, HCG27, CLEC4D, NLRC4, PPP1R3D, SLC22A4, AQP9, AP5B1, KIAA0825, ZBTB34,
MAK, ST20, ZNF746, PIRAT1, TPK1, NME8, TREML2, MSL3, PLXNC1, TLR1, EVI2B, CEACAM4, AOAH-IT1, CEP19, CKLF, PPP2R3C, ARL11, NAIP, ARMH2, FCGR2A, FRAT1, NLRP12, SIRPB2, ZNF438, FLOT2,
GAPT, IGSF6, MKNK1-AS1, GPR141, CXCR2, NFAM1, USB1, SPATA1, B9D2, MAPK14, SRGN, TLR5, KCNE1, C16orf54, OLAH, FPR2, MSRB1, LINC01271, GLT1D1, CSF3R, TNFRSF10C, FPR1, SELL, RASGRP4, SLA,
FGR, TMEM260, LINC02288, VNN2, ASB7, ADGRE2, HRH2, PEAK3, MNDA, MCEMP1, ABTB1, CYP1B1-AS1, ALOX5AP, LINC02289, RSBN1L, IRAK3, S1PR4, NCF4-AS1, CSF2RB, VSIR, PGS1, FBXL5, TLR6, TLR8-AS1, CNEP1R1,
IL17RA, PIK3CG, KBTBD7, PIK3CD-AS1, PTAFR, LY96, LINC00593, LHX4, CAP1, GMFG, INKA2, SLC12A9, APOBEC3A, XPO6, PPM1M, KCNE3, GLIPR2, TIPE2, CSF2RA, TLR4, NCF2, SMAP2, SIGLEC9, RARA-AS1, LILRA6,
RNF149, NCF4, SLC31A2, ARHGDIB, VCPIP1, NMI, DOK3, RGS19, LILRA2, GNAT2, ALOX5, RIPOR2, FCGR1BP, MAP3K3, BASP1-AS1, HAPSTR1, FRAT2, LINC01270, VCPKMT, IFITM2, FAM151B, HCK, IL18R1, CLEC4A, LINC02285,
FUT7, MMP25, EFCAB8, KCNJ2, NFE4, THOC5, ZNF701, LINC02218, CPPED1, SLC9A8, GABRR2, C5orf67, NRBF2, HK3, CSNK1A1L, BIN2, LINC01907, CLEC12A, DYSF, ZNF143, IMPDH1, LILRA5, CXCR1, ALPL, CR1,
ZC3H10, RALB, C7orf25, SELPLG, REM2, VASP, RAB32, LILRB3, C5AR2, LINC01410, ZNF467, CSGALNACT2, LINC01506, LINC00243, IL10RB, TLR9, ZNF222, COP1, GPR65, C19orf38, USP15, RGL4, CIDEB, MKNK1, ZDHHC18,
MXD3, SKAP2, PYGL, NFE2, C3orf86P, RP2, CC2D2B, NSUN7, FCER1G, ALPK1, HCLS1, TBXAS1, XKR8, H3-3A, ICAM3, TMEM71, PROK2, CD53, DHRS13, GNG10, NHSL2, USP10, RNASEL, PELATON, AGTRAP,
STAT5B, CCR2, ZNF799, CHST15, ABHD13, IL1R2, FADD, FAM157A, SIRPB1, TNFSF13B, HSPBAP1, SUPT20H, GIMAP2, MEFV, ST3GAL2, SH2D4B, MILR1, PLBD1, LCP1, ACBD6, BST1, CREB5, ZNF396, CBL, PIGBOS1,
CGAS, SIGLEC5, ZNF200, WRAP73, TLR2, QTGAL, A3GALT2, MYO1F, TAF12, ZNF763, CD300LF, S100Z, MSL1, FFAR2, C1orf162, FAM53C, ANXA3, LINC00528, ZNF18, CARD6, HACD4, DYTN, RFLNB, CRLF3, TBCC,
DEDD, FCGR3B, SAMSN1, YIPF1, JAK3, PCNX1, AOC2, HAUS4, PSMB8-AS1, LINC00937, KIN, KLHL8, CYTH4, MIR646HG, LUCAT1, ZSWIM3, NUMB, EXOC6, DNTTIP1, RNF24, ITGAM, LAT2, MYD88, PTPRC, ZSWIM8-AS1
